Set: BDNF
Species: Homo sapiens
Database: Harmonizome dataset DGIdb Drug Targets 2026
Description: brain-derived neurotrophic factor. The protein encoded by this gene is a member of the nerve growth factor family. It is induced by cortical neurons, and is necessary for survival of striatal neurons in the brain. Expression of this gene is reduced in both Alzheimer's and Huntington disease patients. This gene may play a role in the regulation of stress response and in the biology of mood disorders. Multiple transcript variants encoding distinct isoforms have been described for this gene. [provided by RefSeq, Jan 2009] (NCBI Entrez Gene Database, 627)
Link: https://dgidb.org/results?searchType=drug&searchTerms=BDNF
Set type: drug
Association: protein-drug associations by data aggregation and curation
Measurement: association by data aggregation

Genes (1):
NGFR
